# Pseudouridine 5'-phosphatases (PUDP)

Organism: Drosophila melanogaster
Source: FlyBase gene groups

Members (5):
- CG31924 (uncharacterized protein)
- CG5556 (uncharacterized protein)
- CG5561 (uncharacterized protein)
- CG5565 (uncharacterized protein)
- Gs1l (GS1-like)

Identifier: FBgg0002098
Parent terms: subgroup of Phosphatases (PHOSASE)
